Organism: Mus musculus
Source: miEAA, RNALocate mature

microRNAs (4):
- mmu-miR-134-5p
- mmu-miR-137-3p
- mmu-miR-124-3p
- mmu-miR-132-3p

microRNA set: Dendrite
